microRNA set: SRP-dependent cotranslational protein targeting to membrane
Species: Homo sapiens
Database: miEAA, miRPathDB Reactome mature

microRNAs (31):
hsa-let-7a-5p, hsa-miR-100-5p, hsa-miR-1180-3p, hsa-miR-1250-5p, hsa-miR-125b-5p, hsa-miR-1260b, hsa-miR-16-5p, hsa-miR-186-5p, hsa-miR-18a-3p, hsa-miR-22-3p, hsa-miR-31-5p, hsa-miR-323b-5p, hsa-miR-324-3p, hsa-miR-331-3p, hsa-miR-410-5p, hsa-miR-423-3p, hsa-miR-4433a-5p, hsa-miR-4464, hsa-miR-4477a, hsa-miR-4748, hsa-miR-484, hsa-miR-494-5p, hsa-miR-503-5p, hsa-miR-615-3p, hsa-miR-652-3p,
hsa-miR-6717-5p, hsa-miR-6828-3p, hsa-miR-744-5p, hsa-miR-766-3p, hsa-miR-92a-3p, hsa-miR-99a-5p
